# familial temporal lobe epilepsy 8

Organism: Rattus norvegicus
Source: Alliance of Genome Resources disease annotations
Evidence codes: IEA electronic annotation

A temporal lobe epilepsy characterized by autosomal dominant inheritance of complex partial seizures with occasional secondary generalization and that has material basis in heterozygous mutation in the GAL gene on chromosome 11q13.

Associated genes (1):
- Gal (galanin and GMAP prepropeptide): implicated via orthology, IEA based on GAL (Hsa)

Identifier: DOID:0060754
Synonyms: ETL8; GAL-related condition
Parent terms: is a autosomal dominant disease; is a temporal lobe epilepsy
